Curated Gene Ontology annotations of one organism
Evidence codes: ISS sequence or structural similarity

transaldolase activity (molecular function, GO:0004801)
- tal (Transaldolase): enables, ISS

Organism: Actinobacillus pleuropneumoniae serovar 5b str. L20
